Organism: Homo sapiens
Source: Human Phenotype Ontology gene annotations

Genes with this phenotype in their diseases (6):
- TBX3 (T-box transcription factor 3): Ulnar-mammary syndrome (ORPHA:3138, very frequent)
- SF3B4 (splicing factor 3b subunit 4): Acrofacial dysostosis, Rodríguez type (ORPHA:1788, frequent)
- WNT7A (Wnt family member 7A): Fuhrmann syndrome (OMIM:228930, very frequent)
- RBM8A (RNA binding motif protein 8A): Thrombocytopenia-absent radius syndrome (ORPHA:3320, frequent)
- BHLHA9 (basic helix-loop-helix family member a9): Tibial aplasia-ectrodactyly syndrome (ORPHA:3329, occasional); Gollop-Wolfgang complex (ORPHA:1986, frequent)
- FLNB (filamin B): atelosteogenesis type I (OMIM:108720)

Further genes annotated to more specific terms (56):
- TBC1D32 (TBC1 domain family member 32)
- RPL26 (ribosomal protein L26)
- NOG (noggin)
- BRIP1 (BRCA1 interacting DNA helicase 1)
- BRCA1 (BRCA1 DNA repair associated)
- EXOC6B (exocyst complex component 6B)
- XRCC2 (X-ray repair cross complementing 2)
- FANCL (FA complementation group L)
- RECQL4 (RecQ like helicase 4)
- SALL4 (spalt like transcription factor 4)
- JAG1 (jagged canonical Notch ligand 1)
- CCDC8 (coiled-coil domain containing 8 subunit of 3M complex)
- OBSL1 (obscurin like cytoskeletal adaptor 1)
- GSC (goosecoid homeobox)
- CHD7 (chromodomain helicase DNA binding protein 7)
- SHOX (SHOX homeobox)
- BRCA2 (BRCA2 DNA repair associated)
- COL2A1 (collagen type II alpha 1 chain)
- RAD51C (RAD51 paralog C)
- FANCG (FA complementation group G)
- GDF5 (growth differentiation factor 5)
- APC (APC regulator of Wnt signaling pathway)
- TBX5 (T-box transcription factor 5)
- DHODH (dihydroorotate dehydrogenase (quinone))
- PRKAR1A (protein kinase cAMP-dependent type I regulatory subunit alpha)
- PIGT (phosphatidylinositol glycan anchor biosynthesis class T)
- ROR2 (ROR family WNT receptor 2)
- LRP4 (LDL receptor related protein 4)
- FAAP100 (FA core complex associated protein 100)
- FGFR2 (fibroblast growth factor receptor 2)
- FANCB (FA complementation group B)
- FANCA (FA complementation group A)
- FANCI (FA complementation group I)
- B2M (beta-2-microglobulin)
- PALB2 (partner and localizer of BRCA2)
- FANCM (FA complementation group M)
- SLX4 (SLX4 structure-specific endonuclease subunit)
- FANCE (FA complementation group E)
- FANCD2 (FA complementation group D2)
- IHH (Indian hedgehog signaling molecule)
- DYNC2H1 (dynein cytoplasmic 2 heavy chain 1)
- BMPR1B (bone morphogenetic protein receptor type 1B)
- CUL7 (cullin 7)
- ERCC4 (ERCC excision repair 4, endonuclease catalytic subunit)
- UBE2T (ubiquitin conjugating enzyme E2 T)
- FANCC (FA complementation group C)
- RFWD3 (ring finger and WD repeat domain 3)
- RAD51 (RAD51 recombinase)
- SCARF2 (scavenger receptor class F member 2)
- CHST3 (carbohydrate sulfotransferase 3)
- LMBR1 (limb development membrane protein 1)
- MAD2L2 (mitotic arrest deficient 2 like 2)
- PDE4D (phosphodiesterase 4D)
- ESCO2 (establishment of sister chromatid cohesion N-acetyltransferase 2)
- FANCF (FA complementation group F)
- VPS35L (VPS35 endosomal protein sorting factor like)

Phenotype: Aplasia/Hypoplasia of the ulna
Absence or underdevelopment of the ulna.
Identifier: HP:0006495
Synonyms: Absence/underdevelopment of inner forearm bone; Absent-hypoplastic ulnae; Absent/small ulna; Hypoplasia or unilateral/bilateral absence of ulna; Ulnar hypoplasia/aplasia
Parent terms: is a Aplasia/hypoplasia involving forearm bones; is a Abnormal morphology of ulna
Child terms with annotated genes: Hypoplasia of the ulna (57); Aplasia of the ulna (5)
